MGI Mammalian Phenotype 2017
Organism: Mus musculus
Source: Enrichr
Each entry lists genes associated with a phenotype.

## MP:0001727 abnormal embryo implantation
Genes: Wnt6, Itgb1, Dnah11

## MP:0001744 hypersecretion of corticosterone
Genes: Pla2g10, Lep, Apoe

## MP:0001746 abnormal pituitary secretion
Genes: Arnt2, Egr1, Gal, Gk, Rasgrf1, Otx1, Prl, Slc6a3

## MP:0001756 abnormal urination
Genes: Wnt3a, Aldh2, Aplnr, Plxnb2, Trpv1, Hsf2bp, Vav3

## MP:0001765 abnormal ion homeostasis
Genes: Tfap2b, Kcnj6, Epb42, P2ry2, Tsc22d3, Ank, Slc4a4, Nr3c2

## MP:0001788 periorbital edema
Genes: Foxc2, Nfatc3, Ptpn14

## MP:0001830 decreased activated T cell number
Genes: Il23a, Fas, Sell, Dock8, Bcl10, HLA-G

## MP:0001837 defective assembly of class I molecules
Genes: Psme2, Tap2, Tapbp

## MP:0001841 decreased level of surface class I molecules
Genes: Psmb8, Stat1, Stat2, Erap1, Tap2, Prkdc, Tap1, Tapbp

## MP:0001855 abnormal atrial thrombosis
Genes: Serpinc1, Jup, Mir1a-2, E2f3, Ahr, Ackr3, Myh6, Foxp3

## MP:0001856 myocarditis
Genes: Socs1, Bcl6, Apex1, Clu, Dmd, Mmp9, Chd2, Ticam1

## MP:0001863 vascular inflammation
Genes: Zfp36, Fas, Adm, Klf15

## MP:0001864 vasculitis
Genes: Fcgr2b, Gpx7, Fas, Tusc2, Ptpn22, Tnip1, Trp53, Il2

## MP:0001867 rhinitis
Genes: Cebpe, Stk36, Cux1, Cacna2d2, Hydin, Gpc3, E2f4

## MP:0001872 sinus inflammation
Genes: Dnah5, Pfdn1, Cby1

## MP:0001885 mammary gland duct hyperplasia
Genes: Rb1, Cav1, Brca1

## MP:0001889 delayed brain development
Genes: Pex5, Dlc1, Pafah1b1, Ccnf, Eloa

## MP:0001893 non-obstructive hydrocephaly
Genes: Add1, Foxc1, Stk36, E2f5, Gfap

## MP:0001902 reduced NMDA-mediated synaptic currents
Genes: Dapk1, Fabp7, Fosb, Kif17, Shank3

## MP:0001934 increased litter size
Genes: Col1a1, Fes, Chst8, Npy1r, Oprk1, Eif2ak4, Muc16, Cd46

## MP:0001980 abnormal chemically-elicited antinociception
Genes: Oprd1, Penk, Calca, Oprk1, Oprm1

## MP:0001981 increased chemically-elicited antinociception
Genes: Faah, Ppp1r14c, Cnr1, Oprm1, Slc6a2

## MP:0001985 abnormal gustatory system physiology
Genes: Entpd2, Itpr3, Pkd2l1, Plcb2

## MP:0001986 abnormal taste sensitivity
Genes: Entpd2, Gnat3, Scn7a, Trpa1, Tas1r3, Trpv1, Plcb2

## MP:0001999 photosensitivity
Genes: Gngt1, Crb1, Opn4, Ercc6

## MP:0002009 preneoplasia
Genes: Ar, Rb1, Ptger4, Vhl, Pdcd4, Prkdc

## MP:0002019 abnormal tumor incidence
Genes: Cdkn2a, Cdkn1a, Tusc2, Atm, Pten, Trp53

## MP:0002031 increased adrenal gland tumor incidence
Genes: Pten, Men1, Inha

## MP:0002035 increased leiomyosarcoma incidence
Genes: Plk3, Tsc1, Psmb9

## MP:0002044 increased colonic adenoma incidence
Genes: Tlr2, Ptprt, Apc, Bub1b, Trp53inp1

## MP:0002047 increased hepatic hemangioma incidence
Genes: Vhl, Fbxo4, Tsc1, Gnmt

## MP:0002050 increased pheochromocytoma incidence
Genes: Ret, Rb1, Cdkn2c, Dkc1, Pten, Braf, Hmgn1, Men1

## MP:0002061 abnormal aggression-related behavior
Genes: Hydin, Ophn1, Nr2e1

## MP:0002068 abnormal parental behavior
Genes: Zeb1, Selenop, Gabrb3, Ptpra, Fosb, Myo7a, Cyp19a1

## MP:0002138 abnormal hepatobiliary system morphology
Genes: Abcb4, Acvrl1, Pkhd1, Socs2, Arg1, Map3k14

## MP:0002139 abnormal hepatobiliary system physiology
Genes: Abcg8, Slc22a1, Aldh1a1, Nr1h3, Fabp1

## MP:0002148 abnormal hypersensitivity reaction
Genes: Il10, Fas, Sell, Ccrl2, Tax1bp1, Ltc4s

## MP:0002164 abnormal gland physiology
Genes: Gal, Pcsk2, Slc23a2, Lep, Apoe

## MP:0002174 abnormal gastrulation movements
Genes: Nr4a3, Nsd1, Lhx1, Drap1, Supt20, Tln1, Nodal

## MP:0002194 maximal tonic hindlimb extension seizures
Genes: Szt2, Akt3, Scn1a

